Phenotype: increased liver adenocarcinoma incidence
Species: Mus musculus
Database: Mouse Genome Informatics, Mammalian Phenotype annotations of single-gene genotypes
Description: greater than the expected number of a malignant neoplasm of epithelial cells in the liver, occurring in a specific population in a given time period
Identifier: MP:0009591
Parent terms: is a increased liver tumor incidence; is a increased adenocarcinoma incidence

Genes whose perturbation gives this phenotype (4):
- Atad5 (ATPase family, AAA domain containing 5): Atad5<Gt(RRF055)Byg>/Atad5<+> PMID:21901109
- Aurkb (aurora kinase B): Aurkb<tm1.2Mama>/Aurkb<+> PMID:21613325
- Trim62 (tripartite motif-containing 62): Trim62<tm1Akil>/Trim62<tm1Akil> PMID:23838884; Trim62<tm1Akil>/Trim62<+> PMID:23838884
- Nbn (nibrin): Nbn<tm1Zqw>/Nbn<+> PMID:14612522
